Set: asymmetric protein localization (GO:0008105)
Species: Caenorhabditis elegans
Database: WormEnrichr library GO Biological Process AutoRIF Predicted zscore
Set type: genes predicted for the term from their co-expression with genes already linked to it

Genes (200):
nurf-1, vab-1, R04E5.8, hrpr-1, asd-1, mel-11, mab-20, let-418, kin-4, emb-5, pkn-1, F47G4.4, cls-3, miz-1, ddr-2, hbl-1, igcm-3, unc-71, fmil-1, pqn-87, K09F5.6, fzr-1, ceh-44, zfp-1, unc-26,
rbr-2, ubr-5, ing-3, syd-2, Y77E11A.7, chd-3, crb-1, lron-11, hmr-1, F53B3.5, tmem-131, pat-3, ptp-3, trpp-9, ppm-1.D, nlr-1, spat-3, smk-1, prp-8, set-19, unc-70, B0228.6, cnk-1, nhr-20, mbk-2,
dpy-22, cbp-1, W03G11.4, bet-1, swsn-4, ssl-1, bltp-2, wnk-1, C52B9.8, picc-1, dcap-2, T26C12.3, csk-1, pis-1, lin-59, tsct-2, magi-1, dpy-21, grk-1, icp-1, swsn-7, vps-50, tlk-1, sax-7, sax-3,
hmp-1, srgp-1, dip-2, gogo-1, sam-10, aat-3, gex-2, efn-4, ebax-1, plx-1, mig-38, afd-1, xpo-1, snx-27, Y39G10AR.11, pbrm-1, egl-46, arrd-4, lat-1, coh-1, cdh-4, rga-9, sma-1, snrp-200, pqn-15,
syg-1, apr-1, dlg-1, ccr-4, mep-1, set-26, top-2, lag-1, hst-3.2, K10C3.4, elks-1, attf-3, sop-2, zoo-1, egl-27, unc-40, vab-15, ten-1, eya-1, plx-2, lin-36, pqn-65, pop-1, nhr-71, F46H5.4,
tres-1, daf-1, cpt-1, chd-7, cnt-2, citk-1, cdc-14, swsn-1, smc-3, sur-2, arid-1, set-16, jmjd-2, daf-19, syg-2, zag-1, B0511.12, ama-1, lin-13, M01B12.4, cip-2A, pqn-59, Y48G1C.8, R09E10.5, dpy-27,
Y75B8A.6, sdn-1, tol-1, T09B4.5, inx-3, gei-4, jac-1, cam-1, baz-2, F54C8.6, fmi-1, lgl-1, src-1, let-711, F12F6.1, ztf-6, alg-2, unc-84, grdn-1, sup-26, spc-1, maco-1, ani-1, Y50D7A.8, phf-10,
C06B8.7, mtm-3, pqe-1, ldb-1, unc-34, sup-17, ZK287.1, let-526, hmp-2, gei-8, hcp-6, mcd-1, pqn-20, hrpu-1, ceh-58, sor-1, dpy-28, cdc-25.2, mrck-1, rig-4, tam-1, bet-2, F31A3.5, noca-1, pqn-41
